Gene list: ros
Species: Homo sapiens
Database: Harmonizome dataset Phosphosite Textmining Biological Term Annotations
Set type: biological term
Association: protein-biological term associations by occurrence of biological term in abstracts of publications describing phosphosite on protein
Measurement: association by text-mining

Genes (80):
ACACA, ACADVL, ADD1, AKT1, ATF2, ATM, ATP1A1, BCAR1, BLVRA, CAMK2A, CAV1, CDC25C, CDK1, CFLAR, CRK, CTNNB1, CYCS, EGFR, EIF4EBP1, ESR1, FOXO1, FOXO3, FYN, GATA4, GDPD5,
GNAT1, GSK3B, H2AX, HSPB1, INSR, JUN, KDR, LCK, LIPE, LTB4R2, MAP2K1, MAP3K5, MAPK1, MAPK14, MAPK3, MAPK8, MT-CO2, NCF1, NFKBIA, NOS3, NOX4, NOX5, NOXA1, PDE6G, PDGFRB,
PDPK1, PLA2G4A, PLN, PPARGC1A, PRDX2, PRDX6, PRKAA1, PRKCA, PRKCZ, PRKD1, PTK2, PTK2B, PTPRA, PXN, RELA, RHO, ROS1, RPS6KA5, S100A9, SCN5A, SH3PXD2B, SHC1, SP1, SQSTM1, SRC,
STAT3, TAGLN, TP53, VASP, YES1
